Organism: Mus musculus
Source: Enrichr library Allen Brain Atlas
Set type: genes expressed above or below the brain average in a brain structure
Resource: http://www.brain-map.org/

Up-regulated or higher (301):
Cd300ld, Upk2, Slc39a8, Rgmb, Igfn1, Wnt10a, Ppat, Kcne3, Il1a, Emx1, Akap7, Zfp771, C2ORF70, Abhd14a, Egr1, C11ORF65, Rfesd, Gins2, Gtf2a1l, Ube2l6, Prag1, Dcc, Hhipl1, Dhh, Mn1,
Pik3cg, Bmpr1b, C9ORF116, Atoh8, Edn2, Dach2, Mylk3, Gpa33, Nadk, KIAA1244, Esm1, Fzd9, Cyb5r2, Vil1, Pah, Nrg3, Pigh, Ulbp1, Jpt2, Sox18, Lgals4, Zbtb16, Plpp2, Tpd52l2, Il17ra,
C2cd3, Tmem217, Ttc13, Nherf4, Rnf213, Sntb1, Sypl2, Ccnt1, Nudt17, Ankrd34a, Cdkn1a, C17ORF53, Lmtk2, C2cd4a, Diaph3, Habp2, Fpgt, Nop2, Nlk, Srd5a2, Mtpn, Naif1, LOC102723903, Plekha4, Adamts13,
Usp51, Nmd3, Engase, Ift70b, Glmn, Ppp1r37, C2ORF80, C2ORF49, Dctn6, Lipc, Hsd17b1, Nhej1, Birc7, Kcnh3, CXORF56, Igfbp6, Spsb2, ZNF416, Tdp1, Septin1, Il17a, Ttll11, Slc27a5, Egln1, Tnnc1,
Neil3, Scel, Rgs9bp, Pign, Urb1, KIAA1324L, Inhba, Lca5l, Clock, Alx1, DEFB116, Dhx40, Ccbe1, Iqcf5, Cldn23, Kif2c, Chrm1, Syt8, Camk1g, Nr4a3, Myl2, Smtnl1, Rab3d, Zfp281, Lrrtm2,
Sfxn3, Krt35, Dact2, Mapk4, R3hdm2, Naxe, Mpz, Frmd6, Kbtbd12, Chrna1, Nipa2, Dtl, Pdzrn3, Adamts16, Gsto2, Ska1, Zic4, Lipg, Nr4a1, Pcdhb4, Sult1b1, Etv2, Susd4, Rln3, Tnfrsf13b,
Tgm4, Hyal4, Gadd45b, Fgf5, Ibsp, Zdhhc16, Jsrp1, Gadd45g, Bcl2l14, Snap29, Cfap251, Klk5, Tsga10ip, Or10s1, Pak6, Efna5, Trpv1, Vip, Pim3, Procr, Ckmt2, Lingo2, Tra2a, Prr3, C17ORF50,
Pcdha6, Dusp6, Xab2, Tnrc18, Bpifb2, ZNF558, Ubl4a, Duox1, Arhgap32, Nol4, Spag5, Eif1ad, Nup160, REG1B, Esyt3, Ccl24, S1pr4, Opn1sw, Rnf169, L3mbtl4, Bcor, Ccn3, Stxbp6, Rad54l2, Camp,
Gpr33, Or1b1, Crybb1, Tmem132d, Klrg2, Tiparp, Senp1, A2ml1, Ubtd2, Pcsk1, Pcsk5, Cer1, Rdm1, Tgfbr1, Nectin3, Baz1a, Unc45a, Fbxl12, Cux2, LOC100129924, Arhgap1, Fosb, Ltk, Abl1, Dtwd1,
Atp12a, Ms4a7, Ptgs2, CLEC18B, Mmgt1, Thpo, Best1, Cln6, HIST2H3A, Rhoc, Ruvbl2, Rnf144a, Nlrp2, Zdhhc8, Wdr83, Krt79, C1qtnf7, Cd209b, Zbtb45, Asf1a, Septin8, Poldip2, Egr2, Arl4d, Stk40,
Irs2, Dhx8, Prex1, Antxr2, Klhl31, Tacr2, Cbr3, Rgs4, Exosc10, Cdh19, Fadd, Mertk, Popdc2, Smpdl3b, Trdmt1, Ptgfrn, Lsm6, Nckap1l, Trib1, Ankrd42, Ifna4, Caprin2, Enc1, Per1, Ccn1,
Angptl1, Tnfrsf18, Hoxc12, Syt16, Arl13b, Sil1, Stard8, Sag, Egr3, Dclre1a, Arfrp1, Fst, Fzd1, Pak5, Slc9a5, Lrrk1, Calb1, Rpe65, Adrb1, Noc4l, Dcaf1, Zswim3, Nme6, Tg, Rassf3,
Smchd1

Down-regulated or lower (300):
Gsn, C19ORF66, Itpk1, Ldhd, Vtn, Bbs2, Cd81, Cdx2, Pkd2l2, Tspan2, Cnn1, Adam30, Smpdl3a, Mrpl37, Grem1, Mdc1, Gpr37l1, Isyna1, C5ORF45, Dennd5a, Fgfr2, Ngdn, Npc2, Gnl3l, Rhbdf2,
Gmds, C20ORF27, Rasgrp3, P4ha2, Hopx, Ephb1, Tbcd, Nde1, Psat1, Arl2, Rnf151, Or4c3, Olfml1, Prr18, Dpp6, Tslp, Ccl17, Cab39l, Dbi, Nrap, Gjb3, Atp1a2, Zbtb20, Cacna2d2, Ryr3,
Spon1, Thoc5, Cdh5, Cd9, Enpp4, Ampd3, Cope, Ankrd22, ZNF383, Ercc6l, Atg4a, Celf4, Heatr5b, Hdhd2, Pak2, Plekhh1, Traf5, Plekhn1, Pgm1, Npr2, Asnsd1, Tmpo, Tmem186, Cd164, Arl8a,
Abhd3, C19ORF81, Sh3kbp1, Mrps22, Sar1b, Pnkd, Rpl18a, Cryab, Tkt, Plaat5, Cdh18, Olig1, Habp4, Dock9, Bzw1, Zng1, Wscd1, Chchd10, Eps15, Adh5, Gjb1, Ca2, Rpl4, St8sia1, Pik3c2b,
Ccdc6, Akt1, Traf3ip2, Gatm, Cntfr, Tgds, Caprin1, Inpp4b, Nsf, Twsg1, Cr2, Rbm4, Atp1a4, Aurkaip1, Tafa5, Daam1, Arhgef16, Mbp, Crygs, Mog, Tspan33, Ppp2r5b, Ptprcap, Als2, Phlda1,
Magee1, Rap1gap, Dlk1, Selenop, C6ORF136, Cdrt4, C9ORF85, Lbx1, Plk3, Pnpla6, Dnajc18, Slc8a3, Itga10, Hmga1, Opalin, Disp2, Ccl28, Clcn6, Sms, Lyzl1, Nlrp9b, Gfra1, Galnt1, Atp5pb, Mmut,
Eid3, Pard3, Nbas, Hs6st2, Lss, Npc1, Chid1, Tppp3, Whrn, Or4m1, Tmem150c, Adprh, Adam28, Rpl17, Rnf13, C4ORF26, Puf60, Rassf2, Vdac3, Frmd4b, Plekhg3, Klhl7, Klhl5, Gjc3, Jam3,
Iqsec3, Aspa, Ncam1, Capza3, Dync1i1, Arrdc3, Ctnna3, Pcmtd1, Hspa4l, Sec61g, Asb15, Pdgfrb, Ache, Gc, Dhx35, Reg4, Spr, Atp13a4, Krt17, Arhgef10, Gpr37, Eif4g2, Prelid3b, Cdk18, Ndufb8,
Ncs1, Mag, Utp6, Tnfaip6, Cct2, Col11a1, Slc6a9, Ndufs3, Calr3, SERPINB1, Sgk1, Catsper3, Gltp, Qki, C20ORF194, Golga7, Zfp687, Snurf, Gtf3c1, Rtn1, Mvk, Ifrd2, Noc3l, Wdr75, Dpysl3,
Lgals8, Htr2c, Slc26a2, Ndrg1, Dop1a, Spats1, Dennd1b, Ergic2, Gorasp1, Mmachc, Alkbh8, Tmem63a, Canx, Rfk, Gusb, Fbxo21, Glb1l3, Tnk1, Umps, Chrnb2, Aaas, Kctd9, Lrp11, Cmtm5, Fpgs,
Glo1, Rpl24, Slc16a9, Eif3a, Osbpl9, Tpst2, Slc38a2, Kcnk7, Got1l1, Qdpr, Gsto1, Ppcs, Limk2, Bcl3, Got2, Lemd2, Cd99l2, Map2k6, Prdm11, Lpar1, Fah, Csde1, Dctn2, Bnipl, Hcn3,
Tnni1, Ube2o, Fastk, Daam2, Hgs, Ecsit, Slc33a1, Ppp1r13b, Zmat2, KIAA0100, Sema3d, C16ORF62, Septin4, Clhc1, Mrm2, Fa2h, Lrsam1, Cep295nl, Akr1d1, CYP2J2, Cldn11, S100a16, Ptgr2, Atp6v0e2, Cntn2

Set: Anteromedial visual area, layer 2/3
